Huntington disease (part 1 of 2)
Homo sapiens, miEAA, KEGG mature

microRNAs (1972):
hsa-let-7a-2-3p, hsa-let-7a-3p, hsa-let-7a-5p, hsa-let-7b-3p, hsa-let-7b-5p, hsa-let-7c-3p, hsa-let-7c-5p, hsa-let-7d-5p, hsa-let-7e-5p, hsa-let-7f-1-3p, hsa-let-7f-2-3p, hsa-let-7f-5p, hsa-let-7g-3p, hsa-let-7g-5p, hsa-let-7i-5p, hsa-miR-1-3p, hsa-miR-1-5p, hsa-miR-100-5p, hsa-miR-101-3p, hsa-miR-101-5p, hsa-miR-103a-2-5p, hsa-miR-103a-3p, hsa-miR-103b, hsa-miR-105-5p, hsa-miR-106a-3p,
hsa-miR-106a-5p, hsa-miR-106b-3p, hsa-miR-106b-5p, hsa-miR-107, hsa-miR-10a-3p, hsa-miR-10a-5p, hsa-miR-10b-5p, hsa-miR-1178-3p, hsa-miR-1178-5p, hsa-miR-1179, hsa-miR-1180-3p, hsa-miR-1182, hsa-miR-1183, hsa-miR-1184, hsa-miR-1185-1-3p, hsa-miR-1185-2-3p, hsa-miR-1185-5p, hsa-miR-1193, hsa-miR-1197, hsa-miR-1199-3p, hsa-miR-1199-5p, hsa-miR-1200, hsa-miR-1205, hsa-miR-1206, hsa-miR-1207-3p,
hsa-miR-1207-5p, hsa-miR-122-5p, hsa-miR-1224-3p, hsa-miR-1224-5p, hsa-miR-1225-3p, hsa-miR-1226-3p, hsa-miR-1226-5p, hsa-miR-1227-3p, hsa-miR-1228-3p, hsa-miR-1228-5p, hsa-miR-1229-3p, hsa-miR-122b-3p, hsa-miR-122b-5p, hsa-miR-1231, hsa-miR-1233-3p, hsa-miR-1233-5p, hsa-miR-1234-3p, hsa-miR-1236-3p, hsa-miR-1236-5p, hsa-miR-1237-3p, hsa-miR-1237-5p, hsa-miR-1238-3p, hsa-miR-1238-5p, hsa-miR-124-3p, hsa-miR-124-5p,
hsa-miR-1244, hsa-miR-1245a, hsa-miR-1245b-3p, hsa-miR-1245b-5p, hsa-miR-1247-3p, hsa-miR-1247-5p, hsa-miR-1248, hsa-miR-1249-5p, hsa-miR-1250-3p, hsa-miR-1251-5p, hsa-miR-1252-3p, hsa-miR-1252-5p, hsa-miR-1253, hsa-miR-1255a, hsa-miR-1255b-2-3p, hsa-miR-1255b-5p, hsa-miR-1257, hsa-miR-125a-5p, hsa-miR-125b-1-3p, hsa-miR-125b-2-3p, hsa-miR-125b-5p, hsa-miR-126-3p, hsa-miR-126-5p, hsa-miR-1260b, hsa-miR-1262,
hsa-miR-1263, hsa-miR-1264, hsa-miR-1265, hsa-miR-1266-3p, hsa-miR-1266-5p, hsa-miR-1267, hsa-miR-1268a, hsa-miR-127-3p, hsa-miR-1270, hsa-miR-1271-3p, hsa-miR-1272, hsa-miR-1273c, hsa-miR-1273h-3p, hsa-miR-1273h-5p, hsa-miR-1275, hsa-miR-1276, hsa-miR-1277-5p, hsa-miR-1279, hsa-miR-128-1-5p, hsa-miR-128-2-5p, hsa-miR-128-3p, hsa-miR-1283, hsa-miR-1285-3p, hsa-miR-1285-5p, hsa-miR-1286,
hsa-miR-1287-3p, hsa-miR-1287-5p, hsa-miR-1288-5p, hsa-miR-1289, hsa-miR-129-5p, hsa-miR-1290, hsa-miR-1291, hsa-miR-1292-3p, hsa-miR-1292-5p, hsa-miR-1293, hsa-miR-1295a, hsa-miR-1296-3p, hsa-miR-1296-5p, hsa-miR-1297, hsa-miR-1299, hsa-miR-1301-3p, hsa-miR-1301-5p, hsa-miR-1302, hsa-miR-1303, hsa-miR-1304-3p, hsa-miR-1304-5p, hsa-miR-1305, hsa-miR-1306-5p, hsa-miR-1307-3p, hsa-miR-130a-3p,
hsa-miR-130a-5p, hsa-miR-130b-3p, hsa-miR-130b-5p, hsa-miR-132-3p, hsa-miR-1321, hsa-miR-1322, hsa-miR-1323, hsa-miR-1324, hsa-miR-133a-3p, hsa-miR-133b, hsa-miR-134-3p, hsa-miR-134-5p, hsa-miR-1343-3p, hsa-miR-1343-5p, hsa-miR-135a-5p, hsa-miR-135b-5p, hsa-miR-137-3p, hsa-miR-138-2-3p, hsa-miR-138-5p, hsa-miR-139-3p, hsa-miR-139-5p, hsa-miR-140-3p, hsa-miR-140-5p, hsa-miR-141-3p, hsa-miR-141-5p,
hsa-miR-142-3p, hsa-miR-142-5p, hsa-miR-143-3p, hsa-miR-143-5p, hsa-miR-144-3p, hsa-miR-144-5p, hsa-miR-145-3p, hsa-miR-145-5p, hsa-miR-1468-3p, hsa-miR-146a-3p, hsa-miR-146a-5p, hsa-miR-146b-3p, hsa-miR-146b-5p, hsa-miR-1470, hsa-miR-147a, hsa-miR-147b-3p, hsa-miR-148a-3p, hsa-miR-148a-5p, hsa-miR-148b-3p, hsa-miR-148b-5p, hsa-miR-149-3p, hsa-miR-149-5p, hsa-miR-150-3p, hsa-miR-150-5p, hsa-miR-151a-5p,
hsa-miR-152-3p, hsa-miR-152-5p, hsa-miR-153-5p, hsa-miR-1537-5p, hsa-miR-154-5p, hsa-miR-155-3p, hsa-miR-155-5p, hsa-miR-1587, hsa-miR-15a-3p, hsa-miR-15a-5p, hsa-miR-15b-3p, hsa-miR-15b-5p, hsa-miR-16-1-3p, hsa-miR-16-2-3p, hsa-miR-16-5p, hsa-miR-17-3p, hsa-miR-17-5p, hsa-miR-181a-5p, hsa-miR-181b-2-3p, hsa-miR-181b-3p, hsa-miR-181b-5p, hsa-miR-181c-3p, hsa-miR-181c-5p, hsa-miR-181d-3p, hsa-miR-181d-5p,
hsa-miR-182-3p, hsa-miR-182-5p, hsa-miR-1825, hsa-miR-1827, hsa-miR-183-3p, hsa-miR-183-5p, hsa-miR-184, hsa-miR-185-3p, hsa-miR-185-5p, hsa-miR-186-3p, hsa-miR-186-5p, hsa-miR-187-3p, hsa-miR-188-3p, hsa-miR-188-5p, hsa-miR-18a-3p, hsa-miR-18a-5p, hsa-miR-18b-3p, hsa-miR-18b-5p, hsa-miR-1908-3p, hsa-miR-1908-5p, hsa-miR-1909-3p, hsa-miR-190a-3p, hsa-miR-191-5p, hsa-miR-1910-3p, hsa-miR-1910-5p,
hsa-miR-1911-3p, hsa-miR-1913, hsa-miR-1914-3p, hsa-miR-1914-5p, hsa-miR-1915-3p, hsa-miR-192-3p, hsa-miR-192-5p, hsa-miR-193a-3p, hsa-miR-193a-5p, hsa-miR-193b-3p, hsa-miR-193b-5p, hsa-miR-194-3p, hsa-miR-194-5p, hsa-miR-195-3p, hsa-miR-195-5p, hsa-miR-196a-3p, hsa-miR-196a-5p, hsa-miR-196b-5p, hsa-miR-197-3p, hsa-miR-197-5p, hsa-miR-1972, hsa-miR-1976, hsa-miR-198, hsa-miR-199a-3p, hsa-miR-199a-5p,
hsa-miR-199b-3p, hsa-miR-199b-5p, hsa-miR-19a-3p, hsa-miR-19b-1-5p, hsa-miR-19b-3p, hsa-miR-200a-3p, hsa-miR-200a-5p, hsa-miR-200b-3p, hsa-miR-200b-5p, hsa-miR-200c-3p, hsa-miR-200c-5p, hsa-miR-202-3p, hsa-miR-203a-3p, hsa-miR-203a-5p, hsa-miR-203b-3p, hsa-miR-203b-5p, hsa-miR-204-3p, hsa-miR-204-5p, hsa-miR-205-3p, hsa-miR-205-5p, hsa-miR-2053, hsa-miR-2054, hsa-miR-206, hsa-miR-208a-3p, hsa-miR-208a-5p,
hsa-miR-208b-3p, hsa-miR-208b-5p, hsa-miR-20a-3p, hsa-miR-20a-5p, hsa-miR-20b-3p, hsa-miR-20b-5p, hsa-miR-21-3p, hsa-miR-21-5p, hsa-miR-210-3p, hsa-miR-210-5p, hsa-miR-211-5p, hsa-miR-2110, hsa-miR-2113, hsa-miR-2114-5p, hsa-miR-2115-3p, hsa-miR-2115-5p, hsa-miR-2116-3p, hsa-miR-212-3p, hsa-miR-212-5p, hsa-miR-214-3p, hsa-miR-214-5p, hsa-miR-215-3p, hsa-miR-215-5p, hsa-miR-216a-3p, hsa-miR-216a-5p,
hsa-miR-216b-3p, hsa-miR-216b-5p, hsa-miR-217-5p, hsa-miR-218-1-3p, hsa-miR-218-2-3p, hsa-miR-218-5p, hsa-miR-219a-1-3p, hsa-miR-219a-5p, hsa-miR-219b-3p, hsa-miR-22-3p, hsa-miR-221-3p, hsa-miR-221-5p, hsa-miR-222-3p, hsa-miR-222-5p, hsa-miR-223-3p, hsa-miR-223-5p, hsa-miR-224-3p, hsa-miR-224-5p, hsa-miR-2276-3p, hsa-miR-2276-5p, hsa-miR-2277-3p, hsa-miR-2278, hsa-miR-2355-3p, hsa-miR-2355-5p, hsa-miR-2392,
hsa-miR-23a-3p, hsa-miR-23a-5p, hsa-miR-23b-3p, hsa-miR-23b-5p, hsa-miR-23c, hsa-miR-24-3p, hsa-miR-2467-3p, hsa-miR-25-3p, hsa-miR-25-5p, hsa-miR-2681-3p, hsa-miR-2681-5p, hsa-miR-2682-3p, hsa-miR-2682-5p, hsa-miR-26a-1-3p, hsa-miR-26a-5p, hsa-miR-26b-3p, hsa-miR-26b-5p, hsa-miR-27a-3p, hsa-miR-27a-5p, hsa-miR-27b-3p, hsa-miR-27b-5p, hsa-miR-28-3p, hsa-miR-28-5p, hsa-miR-2861, hsa-miR-296-3p,
hsa-miR-296-5p, hsa-miR-297, hsa-miR-298, hsa-miR-299-3p, hsa-miR-299-5p, hsa-miR-29a-3p, hsa-miR-29a-5p, hsa-miR-29b-2-5p, hsa-miR-29b-3p, hsa-miR-29c-3p, hsa-miR-300, hsa-miR-301a-3p, hsa-miR-301a-5p, hsa-miR-301b-3p, hsa-miR-301b-5p, hsa-miR-302a-3p, hsa-miR-302a-5p, hsa-miR-302b-3p, hsa-miR-302b-5p, hsa-miR-302c-3p, hsa-miR-302c-5p, hsa-miR-302d-3p, hsa-miR-302d-5p, hsa-miR-302e, hsa-miR-302f,
hsa-miR-3064-3p, hsa-miR-3064-5p, hsa-miR-3065-3p, hsa-miR-3065-5p, hsa-miR-3074-5p, hsa-miR-30a-3p, hsa-miR-30a-5p, hsa-miR-30b-3p, hsa-miR-30b-5p, hsa-miR-30c-1-3p, hsa-miR-30c-2-3p, hsa-miR-30c-5p, hsa-miR-30d-3p, hsa-miR-30d-5p, hsa-miR-30e-3p, hsa-miR-30e-5p, hsa-miR-31-3p, hsa-miR-31-5p, hsa-miR-3115, hsa-miR-3116, hsa-miR-3117-5p, hsa-miR-3118, hsa-miR-3120-3p, hsa-miR-3121-3p, hsa-miR-3122,
hsa-miR-3123, hsa-miR-3124-3p, hsa-miR-3125, hsa-miR-3126-5p, hsa-miR-3127-3p, hsa-miR-3127-5p, hsa-miR-3129-5p, hsa-miR-3130-3p, hsa-miR-3132, hsa-miR-3133, hsa-miR-3134, hsa-miR-3135a, hsa-miR-3135b, hsa-miR-3136-3p, hsa-miR-3138, hsa-miR-3139, hsa-miR-3140-3p, hsa-miR-3140-5p, hsa-miR-3142, hsa-miR-3143, hsa-miR-3144-3p, hsa-miR-3144-5p, hsa-miR-3145-5p, hsa-miR-3146, hsa-miR-3147,
hsa-miR-3148, hsa-miR-3149, hsa-miR-3150a-3p, hsa-miR-3150b-3p, hsa-miR-3151-5p, hsa-miR-3152-3p, hsa-miR-3152-5p, hsa-miR-3153, hsa-miR-3154, hsa-miR-3155a, hsa-miR-3155b, hsa-miR-3156-5p, hsa-miR-3157-3p, hsa-miR-3157-5p, hsa-miR-3159, hsa-miR-3160-3p, hsa-miR-3160-5p, hsa-miR-3161, hsa-miR-3162-3p, hsa-miR-3163, hsa-miR-3164, hsa-miR-3165, hsa-miR-3167, hsa-miR-3168, hsa-miR-3170,
hsa-miR-3173-3p, hsa-miR-3173-5p, hsa-miR-3174, hsa-miR-3175, hsa-miR-3176, hsa-miR-3177-5p, hsa-miR-3178, hsa-miR-3179, hsa-miR-3180, hsa-miR-3180-3p, hsa-miR-3180-5p, hsa-miR-3181, hsa-miR-3183, hsa-miR-3184-3p, hsa-miR-3184-5p, hsa-miR-3185, hsa-miR-3186-3p, hsa-miR-3187-3p, hsa-miR-3187-5p, hsa-miR-3188, hsa-miR-3189-3p, hsa-miR-3190-3p, hsa-miR-3190-5p, hsa-miR-3191-3p, hsa-miR-3192-3p,
hsa-miR-3192-5p, hsa-miR-3194-3p, hsa-miR-3194-5p, hsa-miR-3196, hsa-miR-3197, hsa-miR-3198, hsa-miR-3199, hsa-miR-32-3p, hsa-miR-32-5p, hsa-miR-3202, hsa-miR-320a-3p, hsa-miR-320b, hsa-miR-320c, hsa-miR-320d, hsa-miR-320e, hsa-miR-323a-5p, hsa-miR-323b-3p, hsa-miR-324-3p, hsa-miR-324-5p, hsa-miR-325, hsa-miR-326, hsa-miR-328-3p, hsa-miR-328-5p, hsa-miR-329-3p, hsa-miR-330-3p,
hsa-miR-331-3p, hsa-miR-331-5p, hsa-miR-335-3p, hsa-miR-335-5p, hsa-miR-337-3p, hsa-miR-338-3p, hsa-miR-338-5p, hsa-miR-339-3p, hsa-miR-339-5p, hsa-miR-33a-3p, hsa-miR-33a-5p, hsa-miR-33b-5p, hsa-miR-340-3p, hsa-miR-340-5p, hsa-miR-342-3p, hsa-miR-342-5p, hsa-miR-345-3p, hsa-miR-346, hsa-miR-34a-3p, hsa-miR-34a-5p, hsa-miR-34b-3p, hsa-miR-34b-5p, hsa-miR-34c-3p, hsa-miR-34c-5p, hsa-miR-3529-3p,
hsa-miR-3529-5p, hsa-miR-3605-3p, hsa-miR-3605-5p, hsa-miR-3606-3p, hsa-miR-3606-5p, hsa-miR-3609, hsa-miR-361-3p, hsa-miR-361-5p, hsa-miR-3611, hsa-miR-3612, hsa-miR-3613-3p, hsa-miR-3614-3p, hsa-miR-3614-5p, hsa-miR-3617-5p, hsa-miR-3619-5p, hsa-miR-362-3p, hsa-miR-362-5p, hsa-miR-3620-5p, hsa-miR-3622a-3p, hsa-miR-3622a-5p, hsa-miR-3622b-3p, hsa-miR-3622b-5p, hsa-miR-363-3p, hsa-miR-363-5p, hsa-miR-3646,
hsa-miR-3650, hsa-miR-3652, hsa-miR-3655, hsa-miR-3657, hsa-miR-3658, hsa-miR-3659, hsa-miR-365a-3p, hsa-miR-365a-5p, hsa-miR-365b-5p, hsa-miR-3660, hsa-miR-3662, hsa-miR-3663-3p, hsa-miR-3663-5p, hsa-miR-3664-3p, hsa-miR-3664-5p, hsa-miR-3665, hsa-miR-3666, hsa-miR-3667-3p, hsa-miR-3667-5p, hsa-miR-3668, hsa-miR-367-3p, hsa-miR-367-5p, hsa-miR-3671, hsa-miR-3672, hsa-miR-3675-3p,
hsa-miR-3675-5p, hsa-miR-3678-3p, hsa-miR-3679-3p, hsa-miR-3679-5p, hsa-miR-3680-3p, hsa-miR-3681-3p, hsa-miR-3681-5p, hsa-miR-3682-5p, hsa-miR-3683, hsa-miR-3685, hsa-miR-3688-3p, hsa-miR-3688-5p, hsa-miR-3689a-3p, hsa-miR-3689b-3p, hsa-miR-3689c, hsa-miR-3689d, hsa-miR-369-3p, hsa-miR-3690, hsa-miR-3691-3p, hsa-miR-3692-3p, hsa-miR-370-5p, hsa-miR-3714, hsa-miR-371a-3p, hsa-miR-371a-5p, hsa-miR-371b-3p,
hsa-miR-371b-5p, hsa-miR-372-3p, hsa-miR-372-5p, hsa-miR-373-3p, hsa-miR-373-5p, hsa-miR-374a-5p, hsa-miR-374b-3p, hsa-miR-374b-5p, hsa-miR-374c-3p, hsa-miR-374c-5p, hsa-miR-375-3p, hsa-miR-376a-3p, hsa-miR-376a-5p, hsa-miR-376b-3p, hsa-miR-376b-5p, hsa-miR-376c-5p, hsa-miR-377-3p, hsa-miR-377-5p, hsa-miR-378a-3p, hsa-miR-378a-5p, hsa-miR-378b, hsa-miR-378c, hsa-miR-378d, hsa-miR-378e, hsa-miR-378f,
hsa-miR-378g, hsa-miR-378h, hsa-miR-378i, hsa-miR-379-3p, hsa-miR-379-5p, hsa-miR-380-3p, hsa-miR-381-3p, hsa-miR-381-5p, hsa-miR-382-3p, hsa-miR-382-5p, hsa-miR-383-3p, hsa-miR-383-5p, hsa-miR-384, hsa-miR-3907, hsa-miR-3908, hsa-miR-3909, hsa-miR-3911, hsa-miR-3912-3p, hsa-miR-3912-5p, hsa-miR-3913-3p, hsa-miR-3913-5p, hsa-miR-3914, hsa-miR-3915, hsa-miR-3916, hsa-miR-3918,
hsa-miR-3919, hsa-miR-3921, hsa-miR-3922-3p, hsa-miR-3922-5p, hsa-miR-3924, hsa-miR-3926, hsa-miR-3927-3p, hsa-miR-3928-3p, hsa-miR-3928-5p, hsa-miR-3929, hsa-miR-3934-3p, hsa-miR-3934-5p, hsa-miR-3936, hsa-miR-3937, hsa-miR-3941, hsa-miR-3942-5p, hsa-miR-3943, hsa-miR-3944-5p, hsa-miR-3945, hsa-miR-3960, hsa-miR-3973, hsa-miR-3974, hsa-miR-3976, hsa-miR-3977, hsa-miR-3978,
hsa-miR-409-3p, hsa-miR-409-5p, hsa-miR-410-3p, hsa-miR-411-3p, hsa-miR-411-5p, hsa-miR-412-3p, hsa-miR-421, hsa-miR-422a, hsa-miR-423-3p, hsa-miR-423-5p, hsa-miR-424-5p, hsa-miR-425-3p, hsa-miR-425-5p, hsa-miR-4251, hsa-miR-4252, hsa-miR-4253, hsa-miR-4254, hsa-miR-4255, hsa-miR-4257, hsa-miR-4258, hsa-miR-4259, hsa-miR-4260, hsa-miR-4262, hsa-miR-4263, hsa-miR-4264,
hsa-miR-4265, hsa-miR-4266, hsa-miR-4267, hsa-miR-4268, hsa-miR-4269, hsa-miR-4270, hsa-miR-4271, hsa-miR-4272, hsa-miR-4273, hsa-miR-4276, hsa-miR-4279, hsa-miR-4280, hsa-miR-4281, hsa-miR-4282, hsa-miR-4284, hsa-miR-4286, hsa-miR-4287, hsa-miR-4288, hsa-miR-4289, hsa-miR-429, hsa-miR-4290, hsa-miR-4291, hsa-miR-4292, hsa-miR-4293, hsa-miR-4294,
hsa-miR-4295, hsa-miR-4296, hsa-miR-4297, hsa-miR-4298, hsa-miR-4299, hsa-miR-4301, hsa-miR-4302, hsa-miR-4303, hsa-miR-4306, hsa-miR-4308, hsa-miR-4309, hsa-miR-431-5p, hsa-miR-4310, hsa-miR-4311, hsa-miR-4312, hsa-miR-4313, hsa-miR-4314, hsa-miR-4318, hsa-miR-4319, hsa-miR-432-3p, hsa-miR-432-5p, hsa-miR-4322, hsa-miR-4323, hsa-miR-4324, hsa-miR-4325,
hsa-miR-4326, hsa-miR-4327, hsa-miR-4328, hsa-miR-4329, hsa-miR-433-3p, hsa-miR-4330, hsa-miR-4418, hsa-miR-4420, hsa-miR-4422, hsa-miR-4423-5p, hsa-miR-4424, hsa-miR-4425, hsa-miR-4428, hsa-miR-4429, hsa-miR-4430, hsa-miR-4432, hsa-miR-4433a-3p, hsa-miR-4433a-5p, hsa-miR-4433b-3p, hsa-miR-4433b-5p, hsa-miR-4434, hsa-miR-4435, hsa-miR-4436b-3p, hsa-miR-4436b-5p, hsa-miR-4437,
hsa-miR-4438, hsa-miR-4441, hsa-miR-4443, hsa-miR-4445-3p, hsa-miR-4446-5p, hsa-miR-4447, hsa-miR-4448, hsa-miR-4451, hsa-miR-4453, hsa-miR-4455, hsa-miR-4456, hsa-miR-4457, hsa-miR-4458, hsa-miR-4460, hsa-miR-4463, hsa-miR-4465, hsa-miR-4467, hsa-miR-4468, hsa-miR-4469, hsa-miR-4471, hsa-miR-4472, hsa-miR-4473, hsa-miR-4474-3p, hsa-miR-4474-5p, hsa-miR-4475,
hsa-miR-4476, hsa-miR-4477a, hsa-miR-4478, hsa-miR-448, hsa-miR-4480, hsa-miR-4481, hsa-miR-4482-3p, hsa-miR-4483, hsa-miR-4484, hsa-miR-4485-5p, hsa-miR-4486, hsa-miR-4487, hsa-miR-4488, hsa-miR-4491, hsa-miR-4492, hsa-miR-4493, hsa-miR-4495, hsa-miR-4496, hsa-miR-4498, hsa-miR-449a, hsa-miR-449b-3p, hsa-miR-449b-5p, hsa-miR-449c-3p, hsa-miR-449c-5p, hsa-miR-4500,
hsa-miR-4501, hsa-miR-4502, hsa-miR-4503, hsa-miR-4504, hsa-miR-4505, hsa-miR-450a-1-3p, hsa-miR-450a-2-3p, hsa-miR-450b-3p, hsa-miR-450b-5p, hsa-miR-4510, hsa-miR-4511, hsa-miR-4512, hsa-miR-4514, hsa-miR-4516, hsa-miR-4517, hsa-miR-4518, hsa-miR-4519, hsa-miR-451b, hsa-miR-452-5p, hsa-miR-4522, hsa-miR-4523, hsa-miR-4524a-3p, hsa-miR-4524a-5p, hsa-miR-4524b-3p, hsa-miR-4524b-5p,
hsa-miR-4525, hsa-miR-4526, hsa-miR-4528, hsa-miR-4529-5p, hsa-miR-4530, hsa-miR-4531, hsa-miR-4533, hsa-miR-4534, hsa-miR-4536-5p, hsa-miR-4537, hsa-miR-4538, hsa-miR-4539, hsa-miR-454-3p, hsa-miR-454-5p, hsa-miR-455-3p, hsa-miR-4632-5p, hsa-miR-4633-3p, hsa-miR-4633-5p, hsa-miR-4635, hsa-miR-4638-3p, hsa-miR-4638-5p, hsa-miR-4639-3p, hsa-miR-4639-5p, hsa-miR-4640-3p, hsa-miR-4640-5p,
hsa-miR-4641, hsa-miR-4642, hsa-miR-4643, hsa-miR-4644, hsa-miR-4645-5p, hsa-miR-4646-3p, hsa-miR-4646-5p, hsa-miR-4648, hsa-miR-4649-3p, hsa-miR-4649-5p, hsa-miR-4650-3p, hsa-miR-4650-5p, hsa-miR-4651, hsa-miR-4652-5p, hsa-miR-4653-3p, hsa-miR-4653-5p, hsa-miR-4654, hsa-miR-4656, hsa-miR-4657, hsa-miR-4658, hsa-miR-4659a-3p, hsa-miR-4659a-5p, hsa-miR-4659b-3p, hsa-miR-4659b-5p, hsa-miR-466,
hsa-miR-4660, hsa-miR-4661-3p, hsa-miR-4662a-3p, hsa-miR-4662a-5p, hsa-miR-4664-5p, hsa-miR-4665-5p, hsa-miR-4666a-3p, hsa-miR-4666a-5p, hsa-miR-4666b, hsa-miR-4667-3p, hsa-miR-4667-5p, hsa-miR-4668-3p, hsa-miR-4668-5p, hsa-miR-4669, hsa-miR-4670-3p, hsa-miR-4671-3p, hsa-miR-4671-5p, hsa-miR-4672, hsa-miR-4673, hsa-miR-4674, hsa-miR-4675, hsa-miR-4676-3p, hsa-miR-4676-5p, hsa-miR-4677-3p, hsa-miR-4677-5p,
hsa-miR-4678, hsa-miR-4679, hsa-miR-4680-5p, hsa-miR-4681, hsa-miR-4682, hsa-miR-4683, hsa-miR-4684-3p, hsa-miR-4684-5p, hsa-miR-4685-3p, hsa-miR-4685-5p, hsa-miR-4687-3p, hsa-miR-4688, hsa-miR-4689, hsa-miR-4690-5p, hsa-miR-4691-3p, hsa-miR-4691-5p, hsa-miR-4692, hsa-miR-4693-5p, hsa-miR-4694-3p, hsa-miR-4694-5p, hsa-miR-4695-3p, hsa-miR-4695-5p, hsa-miR-4696, hsa-miR-4697-3p, hsa-miR-4697-5p,
hsa-miR-4698, hsa-miR-4699-3p, hsa-miR-4699-5p, hsa-miR-4700-3p, hsa-miR-4700-5p, hsa-miR-4701-3p, hsa-miR-4701-5p, hsa-miR-4703-3p, hsa-miR-4703-5p, hsa-miR-4704-3p, hsa-miR-4705, hsa-miR-4707-3p, hsa-miR-4707-5p, hsa-miR-4708-5p, hsa-miR-4709-3p, hsa-miR-4709-5p, hsa-miR-4710, hsa-miR-4711-5p, hsa-miR-4712-3p, hsa-miR-4713-3p, hsa-miR-4713-5p, hsa-miR-4714-3p, hsa-miR-4714-5p, hsa-miR-4715-5p, hsa-miR-4716-3p
